Structure: spinal cord neural keel
Species: Danio rerio
Database: Alliance of Genome Resources curated wild-type expression
Description: Portion of the posterior neural keel that gives rise to the spinal cord neural rod.
Identifier: ZFA:0007028
Parent terms: is a anatomical entity; is a portion of tissue; part of posterior neural keel
Aspect: zebrafish anatomy

Genes expressed here (29):
- chst11 (carbohydrate sulfotransferase 11): (Gastrula:Bud, RNA in situ) PMID:19125692; (Segmentation:5-9 somites, RNA in situ) PMID:19125692
- prdm14 (PR domain containing 14): (Segmentation:10-13 somites, RNA in situ) PMID:23136389
- lbx1b (ladybird homeobox 1b): (Segmentation:10-13 somites, RNA in situ) PMID:22077099
- lbx2 (ladybird homeobox 2): (Segmentation:1-4 somites, RNA in situ) PMID:22077099
- kif15 (kinesin family member 15): (Segmentation:10-13 somites, RNA in situ) PMID:25250533
- sox3 (SRY-box transcription factor 3): (Gastrula:Bud, RNA in situ) PMID:31520602
- foxb1a (forkhead box B1a): (Gastrula:Bud, RNA in situ) PMID:9683740
- cdkl1 (cyclin dependent kinase like 1 (CDC2 related kinase)): (Segmentation:5-9 somites, RNA in situ) PMID:21747697
- ascl1b (achaete-scute family bHLH transcription factor 1b): (Segmentation:5-9 somites, RNA in situ) PMID:7813774; (Segmentation:10-13 somites, RNA in situ) PMID:7813774
- shha (sonic hedgehog signaling molecule a): (Gastrula:Bud, RNA in situ) PMID:26041917
- lhx3 (LIM homeobox 3): (Segmentation:1-4 somites, RNA in situ) PMID:25231761; (Segmentation:10-13 somites, immunohistochemistry) PMID:9441677
- mnx2a (motor neuron and pancreas homeobox 2a): (Segmentation:1-4 somites, RNA in situ) PMID:15063174
- lhx4 (LIM homeobox 4): (Segmentation:1-4 somites, RNA in situ) PMID:25231761
- pax6a (paired box 6a): (Segmentation:10-13 somites, RNA in situ) PMID:17998248; (Segmentation:1-4 somites, RNA in situ) PMID:12947416
- foxd3 (forkhead box D3): (Segmentation:1-4 somites, RNA in situ) PMID:17471504
- auts2b (activator of transcription and developmental regulator AUTS2 b): (Segmentation:1-4 somites, RNA in situ) PMID:28626003
- tgif1 (TGFB-induced factor homeobox 1): (Segmentation:10-13 somites, RNA in situ) PMID:17998248
- ebf2 (EBF transcription factor 2): (Segmentation:5-9 somites, RNA in situ) PMID:9784615; (Segmentation:10-13 somites, RNA in situ) PMID:9784615
- olig2 (oligodendrocyte lineage transcription factor 2): (Segmentation:1-4 somites, RNA in situ) PMID:12642490
- crabp2a (cellular retinoic acid binding protein 2, a): (Gastrula:Bud, RNA in situ) PMID:22619388; (Segmentation:1-4 somites, RNA in situ) PMID:22619388
- lrrc23 (leucine rich repeat containing 23): (Segmentation:10-13 somites, RNA in situ) PMID:29475374
- wnt1 (wingless-type MMTV integration site family, member 1): (Segmentation:1-4 somites, RNA in situ) PMID:15366005
- zic3 (zic family member 3 heterotaxy 1 (odd-paired homolog, Drosophila)): (Segmentation:5-9 somites, RNA in situ) PMID:30716445; (Segmentation:10-13 somites, RNA in situ) PMID:30716445
- her8a (hairy-related 8a): (Segmentation:1-4 somites, RNA in situ) PMID:21541299
- hoxd4a (homeobox D4a): (Segmentation:10-13 somites, RNA in situ) PMID:17998248
- pax2a (paired box 2a): (Segmentation:5-9 somites, immunohistochemistry) PMID:1361000; (Segmentation:10-13 somites, immunohistochemistry) PMID:1361000
- scrt2 (scratch family zinc finger 2): (Segmentation:10-13 somites, RNA in situ) PMID:23516276
- dbx1a (developing brain homeobox 1a): (Segmentation:1-4 somites, RNA in situ) PMID:7907015
- hnf1ba (HNF1 homeobox Ba): (Segmentation:10-13 somites, RNA in situ) PMID:17998248
